Phenotype: Hypersegmentation of neutrophil nuclei
Species: Homo sapiens
Database: Human Phenotype Ontology gene annotations
Description: An excessive division of the lobes of the nucleus of a neutrophil.
Identifier: HP:0004821
Synonyms: Hypermature neutrophils; Hypersegmentation of neutrophil nuclei in peripheral blood
Parent terms: is a Abnormal neutrophil morphology

Genes with this phenotype in their diseases (6):
- MTHFD1 (methylenetetrahydrofolate dehydrogenase, cyclohydrolase and formyltetrahydrofolate synthetase 1): combined immunodeficiency and megaloblastic anemia with or without hyperhomocysteinemia (OMIM:617780, 1/1)
- AMN (amnion associated transmembrane protein): Imerslund-Gräsbeck syndrome (ORPHA:35858, very frequent)
- FTCD (formimidoyltransferase cyclodeaminase): formiminoglutamic aciduria (OMIM:229100)
- CUBN (cubilin): Imerslund-Gräsbeck syndrome (ORPHA:35858, very frequent)
- SFXN4 (sideroflexin 4): growth and developmental delay-hypotonia-vision impairment-lactic acidosis syndrome (OMIM:615578, 1/2)
- SLC19A1 (solute carrier family 19 member 1): megaloblastic anemia, folate-responsive (OMIM:601775, 1/1)
